HCC1954
Homo sapiens, Harmonizome dataset DepMap CRISPR Gene Dependency

Link: https://depmap.org/portal/cell_line/ACH-000859
Set type: cell line
Association: gene-cell line associations by sensitivity of cell line to gene knockdown
Measurement: relative cell proliferation

Genes (715):
BTNL9, CLPTM1L, PLEKHA1, NKD2, UNC5A, SLC6A18, TRIM7, TRIM41, SLC6A19, FGFR4, SNURF, VPS13B, TRIM52, UIMC1, ALOX15, RGS14, CYRIB, CEP72, LNP1, ARHGEF9, COL28A1, TPPP, RDH16, SLC12A7, OXR1,
KLK10, KCNV1, CAPG, PARP4, PNP, ZMYM5, PTEN, ENDOD1, OR6V1, FAM114A1, KRTAP5-6, KRT27, ZNF346, MCFD2, RASGEF1B, PIWIL4, HERC3, GNG11, GAST, ZNF572, PPEF2, SLC2A13, CRISP3, HK3, TSPAN16,
AKR1C4, OR2V2, MAP3K7CL, ZNF488, RPGRIP1, GRK6, OR4E2, TERT, NXPE3, S100A13, APBB2, TCN2, TGFA, ARGFX, HSD17B13, RNASE10, COL11A2, OR6N1, NPAP1, OR10G2, CCDC8, HMGCS2, UNC79, CMTM5, OR10J1,
IL22RA2, RALB, FITM2, DLGAP4, C10orf88, SNX14, OR14I1, ADRA2B, CTXN3, CDH24, SLC10A4, GLA, P2RY11, FMO4, C1orf105, RAB2B, FGF12, PLSCR5, RAB24, KNOP1, LILRA2, NICN1, OR52A1, KRT73, PARP9,
HLA-DOA, FXYD4, MMP14, THTPA, GSDMB, RNASE7, IRX2, SLC25A31, OSR2, YIPF7, BPIFA1, CRABP2, ZFP90, ASB3, TRIM16, NAP1L5, ZC3H11D, TEP1, KCNRG, OCIAD2, CEBPE, IL4, ABHD8, TMPRSS12, FAM13A,
VAX2, FERD3L, ELMOD2, RSPH4A, LILRB3, ACADM, MTRR, CELA1, PDCD1LG2, SDR39U1, CHRM5, MAGEB1, HAL, RTN4, RBAK, MARCKS, FASTK, ZNF575, ANP32A, CCNB1IP1, TMEM65, GALT, NPTN, SAMD12, OR5A1,
FOXS1, KCNK16, BPIFB4, FAM216A, ARHGAP25, KRT28, BPIFB6, RNH1, BAZ1A, FYCO1, CPNE6, SCARA3, JMY, DOK1, DEFB114, TMEM198, ABCD3, VRK2, GPHA2, SYNGAP1, TACR2, SPINT1, PMM1, ATG4D, OR10G7,
RBM23, C12orf60, INSIG2, LGI1, MUC15, C1orf87, LRRC58, CD6, KRT3, OR8B3, FBXW12, ZBTB26, IL1A, ALDH5A1, CPB2, PARP2, TMEM41A, MINPP1, TAC3, RND3, HLA-DOB, KRTAP20-3, GSX2, C3orf22, CD33,
TFAP2C, RNASE6, OTOG, USP14, DEPDC5, OIT3, C14orf93, UTP14C, TMED7, ZNF689, ARHGAP24, NNMT, HIP1, PARP15, REC8, RET, FHL2, DDX19B, PARP14, IZUMO2, TRIM14, LIPC, ACTC1, NAT9, SORD,
RHOT2, MT3, PUS7L, MMP19, B3GNT8, AJUBA, OR9Q2, MSMB, KRTAP13-4, MACO1, GIMAP1, PLCB2, CARMIL3, DESI1, NIPAL3, ESYT2, CHST14, RCHY1, CCL27, SPZ1, ODAD3, KRTAP19-8, TMEM62, OR4M1, ZBTB7B,
OR5L2, ZC4H2, KLHDC8B, ADGRL3, TNKS2, PROC, IQCN, SQLE, CHMP1B, FOXL2, CREB3L4, HNRNPH2, TM9SF1, TGIF1, FAS, SPATS2L, UBE2A, FAM177A1, CCDC43, RASD1, ESRP1, SNTA1, KCNA1, RNF6, AP5B1,
DEK, FRMPD1, FAM170B, LCE6A, PPM1K, BMX, LDB3, RETSAT, VDR, PARP8, C12orf71, INSC, ZNRF1, KRT77, HOXC13, ZPLD1, MAP1A, TLE1, TMEM256, RMC1, PBLD, DENND2C, TMEM26, BPIFA3, PLEKHM2,
AJAP1, KLLN, MPPED2, FBXO48, RELL1, OR5T3, CCR4, LY6H, TICAM2, JAK3, TXNDC2, GGACT, HLA-DRB1, APOBEC3B, B9D1, IL12RB1, IRF2BP2, CHN1, ZNF442, SLC9A2, OR51A7, MIEN1, C3orf18, HPRT1, IQCF2,
KRTAP10-2, PPP4R3A, HERC5, S100A5, FAM89B, TSSK4, XPR1, CD300LD, INKA1, OR6B1, USP50, BSCL2, ANKLE1, KLHL38, MMP11, SLC6A17, MLYCD, SERTAD3, RGS2, CRHR1, CTSC, CELA3A, MR1, LIX1L, GRIK5,
OR4B1, FBXL12, CFC1, TUSC2, PRMT6, WASHC5, ESYT1, H2AC21, TNS2, TEX264, PIP4P1, ATAD2, TGM7, PPP1R3E, PHLDB3, TYSND1, ATP12A, LYPD6, PTPN13, KCNIP3, NELL1, SHROOM3, PKIG, TRIP13, WBP4,
IGF2BP2, MYO1E, KIAA1549L, JMJD4, AGBL2, TECRL, EPS15L1, TFAP2D, NDRG2, LRRC73, SLC7A6, PHC1, MLNR, PPFIA3, DLX3, SERINC5, ADAT1, SIGMAR1, HIBCH, FOXP1, ELSPBP1, MXD3, CSF3R, RLN3, HACD3,
RALA, GID4, DDIT4, NLRP12, PCDH7, SPINT2, PLPPR5, OR4K5, BLID, ADAM30, FYN, LIN28B, RSRC1, DYDC1, MYLIP, KIFC1, WDR41, OR2J2, UPB1, HEPH, CPLANE1, TRPV2, AMELX, ZNF385A, KIDINS220,
TMEM128, TRIM43, PTGIS, ZNF483, MTSS1, NLRP13, PRKG1, CRIPT, CCDC124, TROAP, SLC4A1, HEXIM2, CRACD, KLB, ZNF804B, ARPP19, AP3M1, TMEM186, ARRDC2, GAS7, HAS1, ARSF, SLC39A2, STAMBPL1, SPEM2,
CERS6, ARHGAP29, OR2G2, RNF217, GSTM1, FGFR1OP2, KCNQ3, AMBN, RBM12B, OR1C1, ZFHX2, CILK1, PTGER2, C5orf47, TMEM185B, KLK3, KXD1, IL31RA, VANGL1, ARHGAP35, ATF3, ANXA10, AP1M2, KRTAP4-6, TNFRSF21,
GNG12, FNDC7, TBC1D24, POTEM, GHDC, CELSR3, MYO1A, TACSTD2, ETHE1, TAGLN2, LCA5L, ACADS, EFS, WASF3, OR12D3, GLS2, CLDN20, ZNF398, FOXO1, BMP2K, GTSF1, LRRC8C, EDN1, SOFU1, WDR19,
GRHPR, APOC2, TAC4, SUSD3, PTP4A1, PRDX5, N4BP1, CFAP418, C5orf15, PPIL3, P2RY14, ZNF548, ZNF514, SLC6A20, SNRPN, BACH1, CACNB4, C19orf38, RBBP7, NEBL, DOK7, BCL2L2, SPOPL, SERP2, GLT8D1,
FBXO6, TRIM13, PRR4, ZNF559, TMEM86A, HNMT, PLSCR3, PRKD1, LILRA5, TGM3, FSTL1, C22orf23, DIO3, UBP1, PLA2G5, TUBA3C, CHI3L2, ZNF770, ROBO2, USP19, TFDP3, TMUB1, B4GALT1, CST5, CREB3,
SESTD1, CXCL3, TIAM1, KLHDC9, PCED1B, KDM4E, DUSP10, MYEOV, GABRB2, NFIX, ABRA, TMEM108, APOL6, ABHD15, IST1, MYBPHL, SCRN3, DIRAS2, PPP1R1A, NHEJ1, UGT2B11, IGSF5, GUCY2D, DIP2B, ZCCHC10,
GNRHR, IP6K2, HPSE, KIF5B, KCNMB3, GREB1L, SREBF1, SPRR3, PIGL, LY6D, SLC16A3, OR2L13, FXYD3, ASCC1, SIGLECL1, OR2Z1, KRTAP19-7, UBE2F, SALL2, BICC1, GDF15, IFIH1, CHPF2, HOXD10, ARHGAP5,
NUDT22, RHAG, CFAP299, PHKA1, CREB1, RHO, PCDH1, TP53BP1, TSLIG3B, SHISA3, OR51B4, FAM170A, SNCA, SERINC4, NMNAT2, DEFB116, IFIT1B, C3orf38, TAMALIN, LLGL2, OR56A3, CLDN4, NHERF4, ZNF57, LGI3,
KYAT1, MUCL3, CDC42EP2, OR8K1, BCL2L11, NOMO2, SIPA1, ASRGL1, ACTG2, HES5, SERPINB5, TMPRSS11D, TPST2, PON3, MC4R, GRK2, DPPA2, PLAAT2, KLHDC7A, AARD, C14orf119, DTD2, GPAT2, PPP1R9A, LTB4R2,
CCDC28B, RANBP3, FAM9A, DNAJC14, TMEM71, AMY2A, CC2D1A, ARF3, FLNB, B3GALT4, LRRK1, WNT10B, COL2A1, TYW2, MADD, SPIN1, ANKRD61, KCTD8, WDFY3, GPR137, PPP1R21, OR10A5, SLC2A6, VOPP1, TMCO6,
HOXC6, DNASE2, HYDIN, FOXRED2, MCHR1, ME1, CALCOCO1, FBXO47, COL11A1, VN1R2, SLITRK3, VPS36, MYH6, SLC7A5, HADHA, SPECC1L, EMC9, GC, DQX1, BSN, SLC34A1, KRCC1, TMEM50A, DLGAP5, FMC1,
EDDM3B, PLA2G2A, AQP6, C2orf42, NAALAD2, HPF1, AMIGO2, PROK1, AMER1, ZNF543, RAPSN, CD5, PRR15, IGSF1, ARL4D
